Organism: Drosophila melanogaster
Source: Gene Ontology annotations
Aspect: biological process
Evidence codes: IEP expression pattern; IMP mutant phenotype; TAS traceable author statement

Genes annotated directly (2):
- gcm (glial cells missing): involved in, IMP PMID:12167411; TAS PMID:12732186; TAS PMID:14602069
- gcm2 (gcm2): involved in, IEP PMID:12167411; TAS PMID:12732186; TAS PMID:14602069

Further genes annotated to more specific terms (7):
rl htl Ras85D ush ths pnt pyr

GO term: plasmatocyte differentiation
The process in which a hemocyte precursor cell acquires the characteristics of the phagocytic blood-cell type, the plasmatocyte. Plasmatocytes are a class of arthropod hemocytes important in the cellular defense response.
Identifier: GO:0042387
Parent terms: is a hemocyte differentiation
Child terms with annotated genes: lymph gland plasmatocyte differentiation (7)
